Disease: primary autosomal recessive microcephaly 20
Species: Drosophila melanogaster
Database: Alliance of Genome Resources disease annotations
Description: A primary autosomal recessive microcephaly that has material basis in homozygous or compound heterozygous mutation in the KIF14 gene on chromosome 1q31.
Identifier: DOID:0051031
Synonyms: MCPH20
Parent terms: is a autosomal recessive primary microcephaly
Evidence codes: IEA electronic annotation

Associated genes (1):
- neb (nebbish): implicated via orthology, IEA based on KIF14 (Hsa)
